Organism: Macaca mulatta
Source: Gene Ontology annotations
Aspect: biological process
Evidence codes: IEA electronic annotation

Genes annotated directly (2):
- DHDDS (dehydrodolichyl diphosphate synthase subunit): involved in, IEA
- NUS1 (NUS1 dehydrodolichyl diphosphate synthase subunit): involved in, IEA

GO term: dolichyl diphosphate biosynthetic process
The chemical reactions and pathways resulting in the formation of dolichyl diphosphate, a diphosphorylated dolichol derivative.
Identifier: GO:0006489
Synonyms: dolichyl diphosphate anabolism; dolichyl diphosphate biosynthesis; dolichyl diphosphate formation; dolichyl diphosphate synthesis
Parent terms: is a phospholipid biosynthetic process; part of dolichol-linked oligosaccharide biosynthetic process
